Organism: Saccharomyces cerevisiae S288C
Source: Saccharomyces Genome Database phenotype annotations

Genes whose perturbation gives this phenotype (1):
- SPO14 (phospholipase D): null, classical genetics, 46% decrease PMID:19529773

Phenotype: chemical compound accumulation: decreased (palmitoyl ethanolamide)
Parent terms: is a chemical compound accumulation: decreased
